Organism: Rattus norvegicus
Source: Rat Genome Database disease ontology annotations
Evidence codes: ISO sequence orthology; ISS sequence or structural similarity

Genes annotated directly (1):
- Impg2 (interphotoreceptor matrix proteoglycan 2): ISO from OMIM; ISO from ClinVar PMID:16199547; ISS from MouseDO

Disease: retinitis pigmentosa 56
A retinitis pigmentosa that has material basis in mutation in the IMPG2 gene on chromosome 3q12.3.
Identifier: DOID:0110371
Synonyms: RP56
Parent terms: is a autosomal recessive disease; is a retinitis pigmentosa
